KCNK12 (Homo sapiens): relations recorded in MSigDB transcription factor motif sets

KCNK12 has its expression controlled by AR; CDC5L; HNF1A; MYOD1; NFE2L1; PAX4; SP1; TCF3; TFAP2A; TFAP2C.